Organism: Rattus norvegicus
Source: Alliance of Genome Resources disease annotations
Evidence codes: IEA electronic annotation

Associated genes (11):
- Dync2li1 (dynein cytoplasmic 2 light intermediate chain 1): implicated via orthology, IEA based on DYNC2LI1 (Hsa)
- Dync2h1 (dynein cytoplasmic 2 heavy chain 1): implicated via orthology, IEA based on DYNC2H1 (Hsa)
- Smarcad1 (SNF2 related chromatin remodeling ATPase with DExD box 1): implicated via orthology, IEA based on Smarcad1 (Mmu)
- Ift80 (intraflagellar transport 80): implicated via orthology, IEA based on ift80 (Dre)
- Dynlt2b (dynein light chain Tctex-type 2B): implicated via orthology, IEA based on DYNLT2B (Hsa)
- Ift52 (intraflagellar transport 52): implicated via orthology, IEA based on IFT52 (Hsa)
- 4933427D14Rikl (RIKEN cDNA 4933427D14 gene like): implicated via orthology, IEA based on KIAA0753 (Hsa)
- Nek1 (NIMA-related kinase 1): implicated via orthology, IEA based on NEK1 (Hsa)
- Dynlt2b-ps1 (dynein light chain Tctex-type 2B, pseudogene 1): implicated via orthology, IEA based on DYNLT2B (Hsa)
- Intu (inturned planar cell polarity protein): implicated via orthology, IEA based on INTU (Hsa)
- Fgf4 (fibroblast growth factor 4): implicated via orthology, IEA based on FGF4 (Hsa)

Further genes annotated to more specific terms (11):
Ttc21b Dync2i2 Ift81 Kiaa0586 Ift43 Dync2i1 Wdr19 Ift140 Ift172 Cep120 Wdr35

Disease: asphyxiating thoracic dystrophy
A bone development disease characterized by skeletal abnormalities and resulting in difficulty in breathing caused by mutations that result in ciliopathy.
Identifier: DOID:0050592
Synonyms: asphyxiating thoracic dystrophy (ATD); Jeune's syndrome; Jeune syndrome; Jeune thoracic dysplasia; Jeune thoracic dystrophy; short rib-polydactyly syndrome
Parent terms: is a polydactyly; is a syndrome; is a osteochondrodysplasia; is a Multiple Abnormalities
Child terms with annotated genes: short-rib thoracic dysplasia 18 with polydactyly (1); short-rib thoracic dysplasia 19 with or without polydactyly (1); asphyxiating thoracic dystrophy 1 (1); asphyxiating thoracic dystrophy 2 (1); asphyxiating thoracic dystrophy 3 (2); asphyxiating thoracic dystrophy 4 (1); asphyxiating thoracic dystrophy 5 (1); short-rib thoracic dysplasia 7 with or without polydactyly (1); short-rib thoracic dysplasia 10 with or without polydactyly (1); short-rib thoracic dysplasia 6 with or without polydactyly (1); short-rib thoracic dysplasia 13 with or without polydactyly (1); short-rib thoracic dysplasia 8 with or without polydactyly (1); short-rib thoracic dysplasia 11 with or without polydactyly (1); short-rib thoracic dysplasia 14 with polydactyly (1); short-rib thoracic dysplasia 9 with or without polydactyly (1)
